Organism: Caenorhabditis elegans
Source: WormEnrichr library GO Biological Process GeneRIF Predicted zscore
Set type: genes predicted for the term from their co-expression with genes already linked to it

Genes (200):
abi-1, acly-2, acs-13, aka-1, ani-2, apx-1, bath-19, C01F1.6, C06A1.4, C14B1.7, C16A11.3, C16C10.1, C16C8.12, C27D9.1, C27F2.7, C32D5.10, C50B6.3, C50E3.5, C50F2.2, cbd-1, cdc-25.1, cdc-48.1, ced-3, cey-2, cey-3,
cgh-1, chin-1, chl-1, chs-1, clk-2, cpar-1, cpb-3, cpg-1, cpg-2, cye-1, cyp-31A2, D1044.6, dagl-2, daz-1, deps-1, dgtr-1, dna-2, dog-1, duo-1, ect-2, egg-1, egg-2, egg-3, egg-6, elli-1,
F19B10.5, F20G4.2, F26F2.7, F26G1.1, F31F6.1, F31F6.2, F33E11.3, F33G12.3, F41H10.3, F45F2.10, F54D11.3, F54E12.2, F55A11.7, F56C9.6, gfat-1, gfat-2, gla-3, gld-3, gldi-5, glh-2, gln-5, glp-1, gsox-1, gtbp-1, gyg-2,
H04D03.2, H05L14.2, him-1, hpo-40, hrde-1, ima-1, ima-2, inpp-4B, ints-2, K05C4.4, K09D9.12, K09E3.7, K11H3.4, K11H3.8, K12D12.5, kca-1, kin-4, klp-19, let-99, lotr-1, M01F1.8, memi-1, memi-2, memi-3, mex-1,
mex-5, mina-1, mip-1, mip-2, mre-11, mrp-4, msh-6, mut-7, nefr-1, nemp-1, nfx-1, nmy-2, nos-1, nos-3, npp-14, npp-7, npp-9, ntl-2.2, oma-2, oops-1, orc-1, par-3, parp-1, perm-1, pgap-1,
pid-5, plk-3, pold-1, polq-1, ptc-1, puf-10, puf-11, puf-3, puf-5, puf-6, puf-8, pup-2, R04D3.3, R05H10.3, R06C7.2, R07B7.2, R10H10.7, R119.1, rad-54.L, rcor-1, rev-3, rga-3, rme-2, rmh-1, rnp-8,
rrf-3, rskn-1, rtel-1, samp-1, scc-1, sel-5, sep-1, set-14, smc-6, snpc-1.2, spn-4, sqv-1, sqv-5, sumv-1, T07C4.3, T11G6.5, T13F2.6, T19B4.5, T24D1.3, tbc-2, tbc-20, tbcd-1, tdc-1, vha-7, W06B4.1,
wago-1, wago-4, wdr-5.3, wee-1.3, wrn-1, xnd-1, xpf-1, Y41D4B.4, Y43E12A.3, Y48G1BL.5, Y53C12A.11, Y56A3A.16, Y57A10A.31, Y59A8B.21, Y65A5A.2, zif-1, zim-3, zipt-7.1, ZK809.5, ZK973.1, ztf-1, ztf-20, zwl-1, zyg-11, zyg-9

Gene set: negative regulation of apoptotic process (GO:0043066)
